Organism: Homo sapiens
Source: DISEASES (Jensen lab), knowledge channel; confidence from 1 to 5

Genes annotated directly (1):
- BRAF (B-Raf proto-oncogene, serine/threonine kinase): confidence 5, MedlinePlus

Further genes annotated to more specific terms (10):
- SLC29A3 (solute carrier family 29 member 3)
- UNC13D (unc-13 homolog D)
- NPC2 (NPC intracellular cholesterol transporter 2)
- PRF1 (perforin 1)
- STX11 (syntaxin 11)
- MYO5A (myosin VA)
- SMPD1 (sphingomyelin phosphodiesterase 1)
- RAB27A (RAB27A, member RAS oncogene family)
- MLPH (melanophilin)
- NPC1 (NPC intracellular cholesterol transporter 1)

Term: non-Langerhans-cell histiocytosis
A histiocytosis that is characterized by the accumulation of histiocytes that do not meet the phenotypic criteria for the diagnosis of Langerhans cells.
Identifier: DOID:4330
Synonyms: Xanthoma Disseminatum
Parent terms: is a histiocytosis
Child terms with annotated genes: hemophagocytic lymphohistiocytosis (6); Niemann-Pick disease (3); Erdheim-Chester disease (1); Sinus Histiocytosis (1)
